Ependymal cell, Brain
Homo sapiens, CellMarker 2.0

Cell Ontology: CL:0000065
Papers: A core transcriptional signature of human microglia: Derivation and utility in describing region-dependent alterations associated with Alzheimer's disease. Glia 2019 (PMID 30758077) | Single-nucleus transcriptome analysis of human brain immune response in patients with severe COVID-19. Genome medicine 2021 (PMID 34281603) | Single-cell sequencing of human midbrain reveals glial activation and a Parkinson-specific neuronal state. Brain : a journal of neurology 2021 (PMID 34919646) | Single-cell profiling of human subventricular zone progenitors identifies SFRP1 as a target to re-activate progenitors. Nature communications 2022 (PMID 35210419)
Tissue: Brain
Condition: normal

Marker genes (3):
- AQP4 (aquaporin 4): experiment (PMID 35210419)
- CFAP299 (cilia and flagella associated protein 299): experiment (PMID 34281603)
- FOXJ1 (forkhead box J1): experiment (PMID 35210419); review (PMID 30758077, 34919646)
